Organism: Bos taurus
Source: Gene Ontology annotations
Aspect: biological process
Evidence codes: IBA biological aspect of ancestor; IEA electronic annotation

Genes annotated directly (5):
- ADAM10 (ADAM metallopeptidase domain 10): involved in, IEA
- CDH1 (cadherin 1): involved in, IBA; IEA
- CDH5 (cadherin 5): involved in, IBA; IEA
- EPHA4 (EPH receptor A4): involved in, IEA
- FLOT1 (flotillin 1): involved in, IEA

Genes annotated directly: involved in, IBA (15):
- CDH13 (cadherin 13)
- CDH18 (cadherin 18)
- CDH3 (cadherin 3)
- CDH4 (cadherin 4)
- CDH24 (cadherin 24)
- CDH6 (cadherin 6)
- CDH12 (cadherin 12)
- CDH20 (cadherin 20)
- CSK (C-terminal Src kinase)
- DSC1 (desmocollin 1)
- CDH2 (cadherin 2)
- CDHR1 (cadherin related family member 1)
- CDH10 (cadherin 10)
- CDH15 (cadherin 15)
- CDH7 (cadherin 7)

Further genes annotated to more specific terms (10):
- TBCD (tubulin folding cofactor D)
- CTNNB1 (catenin beta 1)
- SMAD7 (SMAD family member 7)
- ARL2 (ADP ribosylation factor like GTPase 2)
- PLEKHA7 (pleckstrin homology domain containing A7)
- INAVA (innate immunity activator)
- DSG3 (desmoglein 3)
- RAMP2 (receptor activity modifying protein 2)
- PAK2 (p21 (RAC1) activated kinase 2)
- ACTB (actin beta)

GO term: adherens junction organization
A process that is carried out at the cellular level which results in the assembly, arrangement of constituent parts, or disassembly of an adherens junction. An adherens junction is a cell-cell junction composed of the epithelial cadherin-catenin complex at which the cytoplasmic face of the plasma membrane is attached to actin filaments.
Identifier: GO:0034332
Synonyms: adherens junction organisation
Parent terms: is a cell-cell junction organization
Child terms with annotated genes: adherens junction assembly (8); adherens junction maintenance (2)
